Organism: Homo sapiens
Source: miEAA, GO Annotations indirect mature

microRNAs (97):
hsa-miR-106a-5p, hsa-miR-106b-5p, hsa-miR-10a-5p, hsa-miR-1234-3p, hsa-miR-1262, hsa-miR-1277-5p, hsa-miR-1278, hsa-miR-129-5p, hsa-miR-17-5p, hsa-miR-181a-5p, hsa-miR-181b-5p, hsa-miR-181c-5p, hsa-miR-181d-5p, hsa-miR-186-5p, hsa-miR-190a-3p, hsa-miR-192-5p, hsa-miR-196b-3p, hsa-miR-202-5p, hsa-miR-20a-5p, hsa-miR-20b-5p, hsa-miR-2276-5p, hsa-miR-302a-3p, hsa-miR-302b-3p, hsa-miR-302c-3p, hsa-miR-302d-3p,
hsa-miR-302e, hsa-miR-302f, hsa-miR-30a-5p, hsa-miR-30b-5p, hsa-miR-30c-5p, hsa-miR-30d-5p, hsa-miR-30e-5p, hsa-miR-3163, hsa-miR-32-5p, hsa-miR-328-5p, hsa-miR-337-3p, hsa-miR-3613-3p, hsa-miR-365a-3p, hsa-miR-3685, hsa-miR-372-3p, hsa-miR-373-3p, hsa-miR-380-3p, hsa-miR-383-3p, hsa-miR-384, hsa-miR-3916, hsa-miR-3924, hsa-miR-410-3p, hsa-miR-4317, hsa-miR-4438, hsa-miR-4476,
hsa-miR-4641, hsa-miR-4668-5p, hsa-miR-4701-3p, hsa-miR-4731-5p, hsa-miR-4755-5p, hsa-miR-5006-3p, hsa-miR-5011-5p, hsa-miR-5089-5p, hsa-miR-512-3p, hsa-miR-519d-3p, hsa-miR-520a-3p, hsa-miR-520b-3p, hsa-miR-520c-3p, hsa-miR-520d-3p, hsa-miR-520e-3p, hsa-miR-520g-3p, hsa-miR-520h, hsa-miR-526b-3p, hsa-miR-5589-5p, hsa-miR-570-3p, hsa-miR-6083, hsa-miR-619-5p, hsa-miR-625-3p, hsa-miR-625-5p, hsa-miR-642a-5p,
hsa-miR-6504-3p, hsa-miR-6506-5p, hsa-miR-6516-3p, hsa-miR-6736-5p, hsa-miR-6759-3p, hsa-miR-6792-5p, hsa-miR-6795-5p, hsa-miR-6807-5p, hsa-miR-6872-3p, hsa-miR-6876-5p, hsa-miR-6885-3p, hsa-miR-6885-5p, hsa-miR-6887-5p, hsa-miR-6892-3p, hsa-miR-7107-5p, hsa-miR-7109-5p, hsa-miR-7151-3p, hsa-miR-769-3p, hsa-miR-92a-3p, hsa-miR-92b-3p, hsa-miR-93-5p, hsa-miR-96-5p

microRNA set: ncRNA polyadenylation (GO:0043629)
